# amidophosphoribosyltransferase activity

Organism: Xenopus laevis
Source: Gene Ontology annotations
Aspect: molecular function
Evidence codes: IEA electronic annotation

Catalysis of the reaction: 5-phospho-beta-D-ribosylamine + L-glutamate + diphosphate = 5-phospho-alpha-D-ribose 1-diphosphate + L-glutamine + H2O.

Genes annotated directly (2):
- ppat.L (phosphoribosyl pyrophosphate amidotransferase L homeolog): enables, IEA
- ppat.S (phosphoribosyl pyrophosphate amidotransferase S homeolog): enables, IEA

Identifier: GO:0004044
Parent terms: is a pentosyltransferase activity
